Organism: Mus musculus
Source: RegNetwork

Targets (38):
Rarg, Hnf1a, Tcf7l2, Rxrb, Pklr, Vdr, Nr0b1, Nr1i2, Pparg, Thrb, Nr2f6, Nr2e1, Nr4a1, Foxo1, Nr1h3, Srebf1, Nr0b2, Esr2, Slc2a2, Ppargc1a, Sirt1, Nr1i3, Esrrb, Ppard, Nr5a2,
Nr1d1, Nr1d2, Rorc, Nr2c2ap, Nr1h4, Rxra, Bag3, Nr5a1, Esrrg, Cited2, Nrbf2, Nr4a2, Med1

Regulator: Hnf4a (hepatic nuclear factor 4, alpha)
